Organism: Schizosaccharomyces pombe
Source: PomBase single-locus phenotype annotations

Genes whose perturbation gives this phenotype (1):
- ter1 (ncRNA): ter1-STEloop (nucleotide_mutation, Overexpression, Other) PMID:26305931

Phenotype: abnormal telomerase template activity
A molecular function phenotype in which telomerase template activity is abnormal.
Identifier: FYPO:0005542
Synonyms: abnormal telomerase RNA activity; abnormal template for synthesis of G-rich strand of telomere DNA activity
Parent terms: is a abnormal molecular function
